# sulfate ion homeostasis

Organism: Macaca mulatta
Source: Gene Ontology annotations
Aspect: biological process
Evidence codes: IEA electronic annotation

Any process involved in the maintenance of an internal steady state of sulfate ions within an organism or cell.

Genes annotated directly (1):
- GLRX5 (glutaredoxin 5): involved in, IEA

Identifier: GO:0055063
Synonyms: sulfate homeostasis; sulphate ion homeostasis
Parent terms: is a inorganic ion homeostasis
